Gene set: MP:0005105 abnormal middle ear ossicle morphology
Species: Mus musculus
Database: Enrichr library MGI Mammalian Phenotype 2017
Set type: genes associated with a phenotype

Genes (31):
Ank, Bmp7, Dlx5, Dlx6, Dusp6, Emx2, Eya1, Fbxo11, Fgfr1, Fgfr3, Foxc2, Gbx2, Gdf6, Hand2, Hapln1, Hoxa2, Tbx1, Msx1, Naglu, Nkx3-2, Nog, Pax8, Pbx1, Pitx1, Prkra,
Prrx1, Ror2, Scube3, Tcof1, Tfap2a, Tnfrsf11b
